Organism: Homo sapiens
Source: Harmonizome dataset HMDB Metabolites of Enzymes
Set type: metabolite
Association: protein-metabolite associations by manual literature curation
Measurement: association by literature curation

Genes (34):
APOA1, APOA4, APOA5, APOB, APOC3, APOE, CD36, CEL, CES1, CETP, CPT1A, CPT1B, CPT2, DGAT1, DGAT2, LIPA, LIPC, LIPE, LIPF, LIPG, LPL, MGLL, MOGAT1, MOGAT2, MOGAT3,
MTTP, P4HB, PLB1, PNLIP, PNLIPRP1, PNLIPRP2, PNPLA3, PNPLA4, SLC27A1

Gene list: TG(18:1(11Z)/18:3(6Z,9Z,12Z)/22:5(7Z,10Z,13Z,16Z,19Z))
Link: http://www.hmdb.ca/metabolites/HMDB49426
